# propionate-CoA ligase activity

Organism: Sus scrofa
Source: Gene Ontology annotations
Aspect: molecular function
Evidence codes: IBA biological aspect of ancestor; IEA electronic annotation

Catalysis of the reaction: ATP + propanoate + CoA = AMP + diphosphate + propanoyl-CoA.

Genes annotated directly (3):
- ACSS2 (acyl-CoA synthetase short chain family member 2): enables, IEA
- ACSS1 (acyl-CoA synthetase short chain family member 1): enables, IEA
- ACSS3 (acyl-CoA synthetase short chain family member 3): enables, IEA; IBA

Identifier: GO:0050218
Parent terms: is a short-chain fatty acid-CoA ligase activity
